Gene list: leopard
Species: Homo sapiens
Database: Harmonizome dataset GeneRIF Biological Term Annotations
Set type: biological term
Association: gene-biological term associations from literature-supported statements describing functions of genes
Measurement: association by literature curation

Genes (8):
AKT1, BRAF, FBN1, GSK3B, PIK3CA, PTPN1, PTPN11, RAF1
